GO term: histone benzoyllysine debenzoylase activity
Species: Gallus gallus
Database: Gene Ontology annotations
Description: Catalysis of the reaction: N(6)-benzoyl-L-lysyl-[protein] + NAD+ + H2O = 2''-O-benzoyl-ADP-D-ribose + nicotinamide + L-lysyl-[protein].
Identifier: GO:0140228
Parent terms: is a histone modifying activity
Aspect: molecular function
Evidence codes: IEA electronic annotation

Genes annotated directly (1):
- SIRT2 (sirtuin 2): enables, IEA
